Organism: Homo sapiens
Source: DisGeNET, all sources
Class: Neoplastic Process

Score 0.3 or more (1):
IFNB1

Score below 0.1, mostly text-mined (41):
- PIK3CA (phosphatidylinositol-4,5-bisphosphate 3-kinase catalytic subunit alpha)
- TP53 (tumor protein p53)
- SMUG1 (single-strand-selective monofunctional uracil-DNA glycosylase 1)
- CDKN2A (cyclin dependent kinase inhibitor 2A)
- EGFR (epidermal growth factor receptor)
- PIK3CB (phosphatidylinositol-4,5-bisphosphate 3-kinase catalytic subunit beta)
- PIK3CD (phosphatidylinositol-4,5-bisphosphate 3-kinase catalytic subunit delta)
- PIK3CG (phosphatidylinositol-4,5-bisphosphate 3-kinase catalytic subunit gamma)
- H3P10 (H3 histone pseudogene 10)
- APC (APC regulator of Wnt signaling pathway)
- BRAF (B-Raf proto-oncogene, serine/threonine kinase)
- CASP8 (caspase 8)
- CEACAM5 (CEA cell adhesion molecule 5)
- DCC (DCC netrin 1 receptor)
- ELF3 (E74 like ETS transcription factor 3)
- FHIT (fragile histidine triad diadenosine triphosphatase)
- MTOR (mechanistic target of rapamycin kinase)
- GSTM1 (glutathione S-transferase mu 1)
- GSTM2 (glutathione S-transferase mu 2)
- IDO1 (indoleamine 2,3-dioxygenase 1)
- KRAS (KRas proto-oncogene, GTPase)
- LIPA (lipase A, lysosomal acid type)
- SMAD4 (SMAD family member 4)
- MCM2 (minichromosome maintenance complex component 2)
- MRE11 (MRE11 double strand break repair nuclease)
- NTRK1 (neurotrophic receptor tyrosine kinase 1)
- CCL4 (C-C motif chemokine ligand 4)
- SPRR2A (small proline rich protein 2A)
- TOP2A (DNA topoisomerase II alpha)
- CCL4L2 (C-C motif chemokine ligand 4 like 2)
- ARC (activity regulated cytoskeleton associated protein)
- CD274 (CD274 molecule)
- PPP1R2C (PPP1R2 family member C)
- AZIN2 (antizyme inhibitor 2)
- ZNF582 (zinc finger protein 582)
- GADL1 (GAD like acidic amino acid decarboxylase 1)
- NDUFS7 (NADH:ubiquinone oxidoreductase core subunit S7)
- CCL4L1 (C-C motif chemokine ligand 4 like 1)
- MIR155 (microRNA 155)
- MIR15B (microRNA 15b)
- MIR20A (microRNA 20a)

Disease: Anal carcinoma
UMLS: C0279637
